Organism: Homo sapiens
Source: ChEA3 tissue library, osteoblast
Content: genes co-expressed with the factor in samples of this tissue

Co-expressed genes (300):
ECPAS, ZSCAN29, PLXNA1, ZSCAN25, ARHGEF11, ZBTB40, CDK13, ZBTB43, KRABD3, GAPDHS, ZNF879, ZNF324, UBR4, TXLNA, DIDO1, UBN1, FBXO10, TRAPPC10, POMT1, ZNF227, ZNF776, KLHL21, NUFIP2, DGKQ, NSD1,
TBC1D14, SLC26A1, IST1, ZC3H11A, CEBPA, RNF149, REV1, HPS4, MARK3, ZNF772, SERINC5, OPLAH, BTAF1, DDI2, RESF1, TSC1, ATMIN, PIKFYVE, ZNF436, USP22, EP300, MPZL1, DYRK1A, KANSL1, ZSCAN12,
SNRK, NDUFB4P1, ABCA1, ZZZ3, ZNF417, WDR81, TRIO, SLC30A7, ICE1, LIFR, MLH3, ADO, UBR5, CSRNP2, IL6ST, MAPK14, SAYSD1, HECTD1, SRGAP2, TGFBRAP1, TBC1D16, ATAD2B, SETD5, FAM185A, ZNF335,
SOCS5, ZNF304, USP38, PCF11, ANKRD17, SMG1, RP11-98J23.2, UBR2, ZNF75D, AC004980.7, ZNF74, SETX, ZSCAN31, CCDC17, ZNF805, TSC22D1, NOTCH2, RBM15B, OSBPL10, NINL, PDXDC2P, RAB11FIP1P1, FZD3, ZNF746, CHD9,
TTN, EPN3, GCC1, IRF2BP2, MINDY4, MIB1, UVRAG, ATG2B, NUTM2B, TRIP12, MED13, LPAR6, PARGP1, MGA, ANKIB1, MACF1, RHOBTB3, FBXO21, BMS1P22, CMTR2, CC2D1B, HBP1, SBF1, PWWP2B, HECA,
MTCL1, VPS26B, JMY, ZXDC, ZNF786, MTMR3, SNX30, TAS2R46, BIRC6, ZNF75A, SF3B1, LETM1, AMFR, TOGARAM1, CATSPERT, LENG9, NFATC3, FRS2, EFR3A, ZNF236, BRWD1, DIP2B, ZBTB49, STRIP1, TIGD6,
SLC37A1, TUT7, ZNF623, REPS1, MCC, TSNARE1, RP11-331F4.4, LMTK2, GPR34, SMAD4, AASS, DGKE, MED13L, NUDT4, ZNF18, RGPD8, NTNG2, ZNF782, NAA30, ZKSCAN8, GPBP1L1, ZNF671, PRDM4, ETNK1, SZT2,
SMO, ZNF773, DCDC2B, NEK10, CSNK1A1, PMS2P3, WIPI1, ZNF317, INPP4A, CHD8, LMF1, TRIM13, PUM1, USP34, ARHGAP12, DNAH1, SNX19, NSMAF, BBS12, TRPM7, RIPK1, ZNF514, CTAG2, SPATA13, EDRF1,
WDR86, LRRC37A16P, QRICH2, H2AC15, KIAA0513, DPY19L1P2, ZFYVE26, RP11-317B17.4, DSE, ZNF12, TENM4, PLEKHF1, EVC2, NCOA3, ZNF189, SMCR8, TRAPPC8, ASB7, DHX32, TBL1XR1, ZBED6, DMRTA1, CSPG4P10, STXBP5, AIMP1P1,
SMG1P1, VPS13D, RP11-177B4.1, CFL1P3, PTCD1, PSEN1, CDH11, KLHL24, MPDZ, KLHL11, RGL4, HIPK3, TASOR2, ZXDB, ADAM17, UNGP3, STAG3, VWA8, MYCBP2, C2orf42, TMEM33, RPL26P9, SLC12A2, CSPG4P11, ZNF418,
BLTP1, WDR37, HERC1, ZXDA, STARD7, CDYL, SLC49A4, KRT8P46, SPG11, BNC2, CHAD, RP11-263C24.3, NDUFAF4P4, ZNF836, TRIM27, AP5B1, PACS2, COX6CP15, RP3-453I5.2, CCNJP2, AC074375.1, IGHV2-5, TRAJ5, IGKV1-5, N4BP2,
RBM39, NTN3, KATNBL1P2, ARMCX5, MTRNR2L8, ZNF224, SLC35F5, GATAD1, TAS2R8, CRAMP1, RP13-461N9.2, CHD4, FBXW7, RP11-307N16.6, ACVR2A, SLC39A9, HAPSTR1, PCNAP1, RP11-505P4.5, RB1CC1, RBM14-RBM4, ILF2P1, POFUT3, MIA2, SMG1P5

Transcription factor: ZNF263 (zinc finger protein 263)
